Phenotype: mandibular lateral line neuromast
Species: Danio rerio
Database: ZFIN single-gene phenotypes, by affected structure or process
Description: Neuromast that is part of the mandibular lateral line. (Also see Anatomical Atlas entry for lateral line by T. Whitfield.)
Identifier: ZFA:0000125
Synonyms: neuromast mandibular; neuromasts mandibular
Parent terms: is a neuromast; part of mandibular lateral line
Aspect: zebrafish anatomy

Genes whose perturbation gives this phenotype (1):
- tmc2b (transmembrane channel-like 2b): (detection of mechanical stimulus involved in sensory perception of sound decreased occurrence) tmc2b<cwr8/cwr8> ZDB-PUB-171223-3
